Organism: Homo sapiens
Source: Harmonizome dataset CTD Gene-Disease Associations
Set type: disease
Association: gene-disease associations by manual literature curation
Measurement: association by literature curation

Genes (438):
FBN1 INS GLUD1 LEPR INSR NEIL1 COL3A1 LEP GCG MC4R HMOX1 NOS3 TSC22D3 IRS1 GPX1 ADIPOQ SLC2A4 IL6 AGT HMGCR TNF SREBF1 PPARGC1A PPARA NOS2
RELA PPARG TGFB1 SOD1 CAT ACOX1 CD36 CPT1A FASN BAX ACTA2 IL1B UCP3 SERPINE1 AKT1 CASP3 NCF1 BCL2 ICAM1 GPAM VCAM1 MAPK1 ACACA PCK1 NOX4
FGF21 CYP1A1 MAPK3 SCD SLC2A2 G6PC1 DGAT2 FN1 LDLR CYBA CYP3A4 FSHB CCL2 EDN1 GSK3B NFE2L2 GPT ACADM GSR CYP17A1 TP53 NFKBIA APOC3 CYCS NFKB1
FOS AGER SIRT1 FAS TFAM VEGFA CREB1 PDX1 CCN2 APOB NPPB KEAP1 APOA1 G6PD CTNNB1 APOE AGTR1 TIMP1 MMP2 PTGS2 ABCG2 HNF4A ELOVL6 LPL SCARB1
IGF1R UCP2 FABP4 BCL2L1 STAT3 CEBPA IL10 NR1I2 SOD2 ABCA1 CYP2C9 NRF1 CCL5 CYP19A1 FBP1 CYBB FADS1 IFNG SPP1 MMP9 TLR4 UCP1 FASLG CYP1A2 CASP9
COL4A1 IRS2 NPY INSIG1 PKLR NR3C1 CYP1B1 COL1A1 HSPB1 CXCL8 GSTM3 CROT CSRP3 AHR CAV1 SMAD2 GLO1 CCL3 MYC JUN APP ACE NR1I3 NR1H3 NAMPT
GSTP1 CXCL12 ADIPOR1 NOS1 LIPE IGF1 RXRA PNPLA2 PDK4 SREBF2 ACACB SPARC DGAT1 AGTR2 ALB LY6D ITGAV SLC2A1 CASP8 IL4 TNFAIP3 SLC27A2 ACHE IL18 SMAD3
THBS1 RETN RAC1 VIM ACSL1 ANGPTL4 STAR CDK4 TH SOCS3 ALPL CCND1 POR LHB CCNE1 ST3GAL1 PCNA HSD17B4 HMGCS1 HSD17B12 MYH7 GSTA2 VLDLR ABCB1 ESR1
GCK TIMP2 APLN CDK2 CTSD GSN G0S2 MPO UGT1A1 NRAP PLAU ALPI ABCC4 REN AK2 USP2 CDKN1A ACSL5 HSPD1 FLT1 NQO1 HADHB ROCK1 HMGCS2 PC
ALAD MTTP ACADVL HSD17B7 EDNRA SLC25A20 MAPK8 PPARD CASP7 PLIN4 PIK3R1 HSPA9 IL5 BAD HSD11B1 GPD2 COL6A3 ARG1 RUNX2 GJA1 SLCO2B1 ADIPOR2 VASP GPD1 NPPA
XDH CLU TIMP3 FGF2 DECR1 MYH6 VCAN BBC3 ADM HSPA5 CEBPB CCNB1 KNG1 XIAP ABCC2 DAB1 RB1 NRIP1 PCYT1A DHRS3 RBP4 KLF2 CFD TXNIP ARHGAP5
TNFSF10 LITAF CPT2 GPX3 FBXO32 TGFB2 GCLC ME1 BAK1 HIF1A EIF4EBP1 MAOA CYP2B6 PECAM1 NDRG1 EGR1 PLA2G2A ADAMTS1 CYP2E1 MAPK9 ADRB3 RPUSD2 CAV3 MMP13 IKBKB
CPT1B TTR CXCR4 CYP8B1 PRL TFF1 HSPA2 IGFBP1 LDHB GATA3 DLK1 MRPL22 TGFBR1 ATF4 SERPINH1 HADH ACOT7 GUSB NCF2 ABCB11 MAPK14 ETFDH MAP2K6 CX3CL1 DCN
SNX10 DDIT3 FABP3 ATP5F1B RPS6KB1 ADAM9 MMUT MGLL CYP7A1 COL1A2 TNFRSF10B FBP2 HSDL2 ALDH2 ANXA3 CP ACLY THRSP ABCC8 FADS2 EHHADH GSTA4 UQCRC1 AQP7 PRKAR2B
NCOA1 PLIN2 APOA4 FOXO1 ORM1 SELENOP PLA1A ADRB2 LIPG MGP CXCL1 MSMO1 MCM2 MTOR RETSAT EIF2S1 CCL11 HSPE1 ZFP36 PRKCA CDKN1C AXIN2 USP4 MIR214 SLC2A3
CRP TAGLN UMPS DLL4 MRPL15 SOD3 BMP2 ESRRA TPM1 ANKRD1 PTGIS PPL NR1H4 FOXO3 SQLE PLK4 SULT1A1 PLAT PRDX2 GADD45G DLD TOB1 IGFBP5 PRKAA2 DCLK1
CREBBP MYF5 SFRP2 CDK6 PDGFRB NUCB2 FABP2 TFRC MFAP5 PLTP CIDEA TGFBR2 ANGPT1 SERPINA3 MIR199B RGS2 TNFSF11 GLUL CASP6 NAV1 DUSP10 TIMM10 GSTM1 MAOB PRKCB
RAD51 PAH SLC22A4 HIPK2 APAF1 RELN EPHX2 NDUFB9 ADRB1 SMAD4 ANXA5 SORD ESR2

Set: Hyperinsulinism
Link: http://ctdbase.org/detail.go?type=disease&acc=MESH:D006946
